# negative regulation of myoblast fusion

Organism: Danio rerio
Source: Gene Ontology annotations
Aspect: biological process
Evidence codes: ISS sequence or structural similarity

Any process that stops, prevents or reduces the frequency, rate or extent of myoblast fusion.

Genes annotated directly (1):
- tmem182a (transmembrane protein 182a): involved in, ISS

Identifier: GO:1901740
Synonyms: down regulation of myoblast fusion; down-regulation of myoblast fusion; downregulation of myoblast fusion
Parent terms: is a negative regulation of syncytium formation by plasma membrane fusion; is a regulation of myoblast fusion
Regulates: negatively regulates myoblast fusion
